Organism: Danio rerio
Source: Alliance of Genome Resources disease annotations
Evidence codes: IEA electronic annotation

Associated genes (1):
- clpb (ClpB family mitochondrial disaggregase): implicated via orthology, IEA based on CLPB (Hsa)

Disease: 3-methylglutaconic aciduria type 7b
A 3-methylglutaconic aciduria that has material basis in homozygous or compound heterozygous loss-of-function mutations in the CLPB gene on chromosome 11q13.4.
Identifier: DOID:0081134
Synonyms: 3-methylglutaconic aciduria, type VIIB; 3-methylglutaconic aciduria, type VIIB, autosomal recessive; 3-methylglutaconic aciduria with cataracts, neurologic involvement and neutropenia; MEGCANN; MGCA7B
Parent terms: is a autosomal recessive disease; is a 3-methylglutaconic aciduria type 7
